Organism: Gallus gallus
Source: Gene Ontology annotations
Aspect: molecular function
Evidence codes: IBA biological aspect of ancestor; IEA electronic annotation

Genes annotated directly (4):
- JMJD1C (jumonji domain containing 1C): enables, IEA; IBA
- KDM1A (lysine demethylase 1A): enables, IEA
- KDM3A (lysine demethylase 3A): enables, IEA; IBA
- KDM3B (lysine demethylase 3B): enables, IEA; IBA

Genes annotated directly: enables, IBA; IEA (5):
KDM4A, KDM4B, KDM4C, KDM7A, PHF2

GO term: histone H3K9 demethylase activity
Catalysis of the removal of a methyl group from a modified lysine residue at position 9 of the histone H3 protein.
Identifier: GO:0032454
Synonyms: histone demethylase activity (H3-K9 specific); histone H3-K49 demethylase activity; histone H3-methyl-lysine-9 demethylase activity
Parent terms: is a histone H3 demethylase activity
Child terms with annotated genes: histone H3K9me/H3K9me2 demethylase activity (4); histone H3K9me2/H3K9me3 demethylase activity (4)
